RVH-421
Homo sapiens, Harmonizome dataset Sanger Dependency Map Cancer Cell Line Proteomics

cell line derived from Melanoma Metastasis (Cell Model Passports, SIDM00401)

Link: https://cellmodelpassports.sanger.ac.uk/passports/SIDM00401
Set type: cell line
Association: gene-cell line associations by differential expression of genes across cell lines
Measurement: protein expression by mass spectrometry

Higher abundance (99):
ZWILCH, ZNF622, LCK, MAPK1, HK2, VKORC1, SDCBP, TIGAR, UPF3B, RAB38, MANF, ANKS1A, STAG1, TPP1, TSLIG3A, GPNMB, PACSIN2, GSE1, BTAF1, DUSP3, TBC1D10A, LGALS3, TTI1, KIF23, CBR1,
ATP1B3, PYGM, TPMT, AGA, ABCF2, PLOD3, PPP1R12BP1, NUP50, STXBP1, SLC12A9, MYO5A, ATOX1, KIAA0930, WDFY1, RPL26, CSTB, ENDOD1, SYTL2, STX3, CDH26, LRCH1, PRCP, TRIOBP, RPS27A, CHORDC1,
PPP2CB, TOM1, PYM1, CCDC50, FZD6, HEXB, CACNA2D1, TMEM179B, ANKFY1, M6PR, AMDHD2, LRRFIP2, ATP6V1B2, PEA15, PARD3, NAGA, LZTS1, SPESP1, CALU, MAP2K2, ZNHIT6, TIMM50, UPP1, ARNT, CAP2,
ERP29, ARSA, DSTN, SLC1A4, ATP6V1G1, PYGB, PEPD, TMSB4Y, UBL3, YTHDC1, ASAH1, FAM120C, GM2A, ATP6V1E1, GSN, CEP170, DESI1, ATP6V1C1, SCAND3, NES, ZFYVE16, ANXA5, MTDH, ARFGAP1

Lower abundance (96):
- ACADS (acyl-CoA dehydrogenase short chain)
- ACBD6 (acyl-CoA binding domain containing 6)
- ACOX1 (acyl-CoA oxidase 1)
- ALPG (alkaline phosphatase, germ cell)
- APTX (aprataxin)
- ASTN1 (astrotactin 1)
- ATP6V0D2 (ATPase H+ transporting V0 subunit d2)
- AXL (AXL receptor tyrosine kinase)
- B4GALT5 (beta-1,4-galactosyltransferase 5)
- BASP1 (brain abundant membrane attached signal protein 1)
- BCAT2 (branched chain amino acid transaminase 2)
- BEND3 (BEN domain containing 3)
- CADM1 (cell adhesion molecule 1)
- CAMK1 (calcium/calmodulin dependent protein kinase I)
- CAV2 (caveolin 2)
- CCNK (cyclin K)
- CDC40 (cell division cycle 40)
- CDCA5 (cell division cycle associated 5)
- CENPB (centromere protein B)
- CENPC (centromere protein C)
- COL1A1 (collagen type I alpha 1 chain)
- COX14 (cytochrome c oxidase assembly factor COX14)
- CPVL (carboxypeptidase vitellogenic like)
- CRLF3 (cytokine receptor like factor 3)
- CSTF2T (cleavage stimulation factor subunit 2 tau variant)
- CWF19L1 (CWF19 like cell cycle control factor 1)
- CXCR4 (C-X-C motif chemokine receptor 4)
- DCAKD (dephospho-CoA kinase domain containing)
- DENND2A (DENN domain containing 2A)
- ECI1 (enoyl-CoA delta isomerase 1)
- EHMT1 (euchromatic histone lysine methyltransferase 1)
- ERCC6L (ERCC excision repair 6 like DNA helicase)
- EZH2 (enhancer of zeste 2 polycomb repressive complex 2 subunit)
- FCRLA (Fc receptor like A)
- FOXRED1 (FAD dependent oxidoreductase domain containing 1)
- FRMD8 (FERM domain containing 8)
- FRRS1 (ferric chelate reductase 1)
- GDE1 (glycerophosphodiester phosphodiesterase 1)
- GHITM (growth hormone inducible transmembrane protein)
- HLA-B (major histocompatibility complex, class I, B)
- HNRNPC (heterogeneous nuclear ribonucleoprotein C)
- HOXC10 (homeobox C10)
- HSP90AB3P (heat shock protein 90 alpha family class B member 3, pseudogene)
- IMMP2L (inner mitochondrial membrane peptidase subunit 2)
- ITM2C (integral membrane protein 2C)
- ITPR2 (inositol 1,4,5-trisphosphate receptor type 2)
- JAK1 (Janus kinase 1)
- JUN (Jun proto-oncogene, AP-1 transcription factor subunit)
- KAT8 (lysine acetyltransferase 8)
- KHDRBS1 (KH RNA binding domain containing, signal transduction associated 1)
- LBR (lamin B receptor)
- LMNB1 (lamin B1)
- LOC642515
- LRRC1 (leucine rich repeat containing 1)
- MCM5 (minichromosome maintenance complex component 5)
- MFSD6 (major facilitator superfamily domain containing 6)
- MGST3 (microsomal glutathione S-transferase 3)
- MOV10 (Mov10 RNA helicase)
- MTNAP1 (mitochondrial nucleoid associated protein 1)
- MYEF2 (myelin expression factor 2)
- NBEAL1 (neurobeachin like 1)
- NEFM (neurofilament medium chain)
- NUP210 (nucleoporin 210)
- NVL (nuclear VCP like)
- PCBD2 (pterin-4 alpha-carbinolamine dehydratase 2)
- PCDH9 (protocadherin 9)
- PHLDB2 (pleckstrin homology like domain family B member 2)
- PLEKHM1 (pleckstrin homology and RUN domain containing M1)
- PLS1 (plastin 1)
- PPP2R1B (protein phosphatase 2 scaffold subunit Abeta)
- PRIM2 (DNA primase subunit 2)
- PRKAR1B (protein kinase cAMP-dependent type I regulatory subunit beta)
- PRPF40A (pre-mRNA processing factor 40A)
- PSMD5 (proteasome 26S subunit, non-ATPase 5)
- PTBP3 (polypyrimidine tract binding protein 3)
- PWWP2A (PWWP domain containing 2A)
- RAB35 (RAB35, member RAS oncogene family)
- RABEPK (Rab9 effector protein with kelch motifs)
- RBM8A (RNA binding motif protein 8A)
- RPS6KB1 (ribosomal protein S6 kinase B1)
- SKA3 (spindle and kinetochore associated complex subunit 3)
- SMARCD2 (SWI/SNF related BAF chromatin remodeling complex subunit D2)
- SMG5 (SMG5 nonsense mediated mRNA decay factor)
- SMIM8 (small integral membrane protein 8)
- SPAG7 (sperm associated antigen 7)
- SRSF4 (serine and arginine rich splicing factor 4)
- SYDE1 (synapse defective Rho GTPase activating protein 1)
- SYF2 (SYF2 pre-mRNA splicing factor)
- TGFB1 (transforming growth factor beta 1)
- THOC2 (THO complex subunit 2)
- TIMM22 (translocase of inner mitochondrial membrane 22)
- TIPIN (TIMELESS interacting protein)
- TREX1 (three prime repair exonuclease 1)
- ULK3 (unc-51 like kinase 3)
- VRK1 (VRK serine/threonine kinase 1)
- VRK2 (VRK serine/threonine kinase 2)
